Organism: Homo sapiens
Source: Harmonizome dataset GeneRIF Biological Term Annotations
Set type: biological term
Association: gene-biological term associations from literature-supported statements describing functions of genes
Measurement: association by literature curation

Genes (313):
ABCG2, ABL1, ABRA, ACAT1, ACE, ACE2, ACTC1, ADCY6, ADIPOQ, ADM, ADRA1A, ADRA2C, ADRB1, ADRB2, ADRB3, AGT, AGTR1, AGTR2, AGTRAP, AKT1, AKT3, ALPL, ANKH, ANXA2, APLN,
APLNR, APP, AR, ATM, ATP2A2, ATP2B4, ATP6AP2, BCAR1, BCR, BIRC5, BMP4, BMPR2, CALM3, CAMK2D, CAMK2G, CAV1, CCL2, CCN2, CDH1, CDK9, CDKN1A, CDKN1B, CDV3, CHGA, CKMT1B,
CLN3, CMA1, CMYA5, CORIN, CREG1, CRP, CRTC1, CRTC2, CSF3, CSNK2A1, CST3, CTAG1B, CTF1, CTSL, CX3CL1, CX3CR1, CXCL1, CXCL8, CYP11B2, CYP19A1, CYP2J2, DCN, DES, DIO2, DMD,
DPP4, E2F1, EDN1, EDNRA, EGFR, EIF4E, EMC7, EMP1, ENPP1, EP300, EPO, ESR1, ESRRG, EZH2, FAS, FASLG, FBXO32, FDPS, FGF23, FKBP1B, FKBP4, FKRP, FLT1, FOXO1, FOXO3,
GAB1, GADD45B, GATA4, GATA6, GDF15, GH1, GHRL, GHSR, GIPR, GNA11, GNAQ, GNB3, GREM1, GRK2, GSK3B, GSN, HBEGF, HDAC2, HDAC4, HEXB, HGF, HMGB1, HOPX, HRAS, HSPB8,
HSPG2, HTR2B, ICAM1, IFT81, IGF1, IGF1R, IGF2R, IGFBP7, IHH, IL13, IL18, IL1B, IL6, ILK, IRS1, ISL1, ITPR1, ITPR2, JPH2, JUND, KAT2B, KCNB1, KCNH2, KLF4, KLK11,
KLK3, LATS2, LEP, LEPR, LPP, LRP5, MAF, MAGEA1, MAGEA3, MAGEA4, MAP3K7, MAPK1, MAPK14, MAPK3, MAPK7, MATN3, MBL2, MEF2A, MEF2C, MEF2D, MIR150, MIR155, MIR200C, MIR20A, MIR21,
MIR212, MIR214, MIR26A1, MIR29A, MIR499A, MKNK1, MMP13, MMP2, MMP3, MMP9, MPZ, MSTN, MT-TM, MT-TQ, MTHFR, MTOR, MYBPC3, MYH7, MYOCD, MYOZ2, NFATC1, NFATC4, NGF, NISCH, NMB,
NODAL, NOS3, NOX4, NPPA, NPPB, NPPC, NPY2R, NR3C2, NUPR1, OLR1, ORAI1, PALLD, PARP1, PDGFB, PDPK1, PEBP1, PEPD, PFN1, PITX2, PLAGL1, POLG, PON1, PON2, PPARA, PPARGC1A,
PPP3CA, PPP3CB, PPP3R1, PRKAG2, PRKCA, PRKD1, PRL, PRMT5, PTEN, PTH, PTH1R, PTK2, RAC1, RAP1A, RARB, RASSF1, RB1, RCAN1, REN, RETN, RGS3, RGS5, RHOA, RLN1, RPS6KB1,
RRAD, RUNX2, RYR1, S100A11, S100B, SCN5A, SDC4, SELE, SHH, SHOX, SHOX2, SIRPA, SIRT1, SLC25A46, SLC29A3, SLC2A1, SLC2A4, SLC9A1, SMAD3, SMN1, SP1, SPON2, SPP1, STAB2, STAT3,
STK11, STK3, TFAM, TFB1M, TFB2M, TGFB1, TGFB3, THBS1, THRB, TK2, TNF, TNFAIP3, TNFRSF11B, TNFRSF1A, TNNI3, TNNI3K, TNNT2, TOLLIP, TOMM70, TP53, TPM1, TPP1, TRAP1, TRIM63, TRPC1,
TRPC3, TRPC4, TRPC6, TWF1, TXN, UTS2R, VCAM1, VCL, VDR, VEGFA, VEGFB, YAP1, YWHAQ

Set: hypertrophy
Hypertrophy is the increase in the volume of an organ or tissue due to the enlargement of its component cells. (Experimental Factor Ontology, EFO_0002460)
